formation of quadruple SL/U4/U5/U6 snRNP
Rattus norvegicus, Gene Ontology annotations

Formation of a quadruple snRNP complex composed of the spliced leader (SL) RNA along with the U4/U6-U5 tri-snRNP complex. Interactions that may facilitate this include a duplex between the SL and U6 RNAs and interactions between the U5 RNA and the exon sequence at the 5' splice site within the SL RNA.

Identifier: GO:0000353
Parent terms: is a protein-RNA complex assembly; part of mRNA trans splicing, SL addition
Aspect: biological process
Evidence codes: IEA electronic annotation

Genes annotated directly: involved in, IEA (670):
LOC120096738, LOC120100168, LOC120099556, LOC120099547, LOC120096754, Rnu6-909, LOC120095351, Rnu6-8, LOC120096437, LOC120102598, LOC120096454, LOC120097304, LOC120103377, LOC120097656, LOC120094862, LOC120094981, LOC120096742, LOC120096452, Rnu6-592, Rnu6-33, Rnu6-806, LOC120101936, LOC120093303, Rnu6-604, LOC120096453,
LOC120096760, LOC120102561, LOC120098437, U4, LOC120095501, Rnu6-546, LOC120101176, Rnu6-492, LOC120099391, LOC120099410, LOC120095349, LOC120099404, LOC120096869, LOC120100151, LOC120101188, LOC120103228, LOC120103384, LOC120093908, LOC120098742, LOC120100137, LOC120102121, LOC120098054, LOC120094559, LOC120093300, Rnu6-480,
LOC120093289, LOC120101933, LOC120101150, LOC120099048, LOC120100498, LOC120100164, LOC120095809, LOC120102574, Rnu6-28, LOC120100127, LOC120097634, LOC120095354, LOC120101181, LOC120103378, LOC120096748, LOC120099405, LOC120095815, LOC120099411, Rnu6-841, LOC120097198, LOC120093917, LOC120096743, U6l4, LOC120093315, LOC120093900,
LOC120097663, LOC120096466, LOC120096758, LOC120096751, LOC120101977, LOC120097315, LOC120095816, LOC120100129, LOC120098444, Rnu6-321, LOC120101172, LOC120099040, LOC120098438, LOC120098035, LOC120103233, LOC120094866, LOC120103190, LOC120100125, LOC120103200, LOC120094861, LOC120094411, Rnu4-1, LOC120098046, LOC120097655, LOC120102126,
LOC120094555, LOC120098045, LOC120101970, LOC120097311, LOC120096875, LOC120101192, LOC120095812, LOC120095372, LOC120103204, Rnu6-856, LOC120100161, Rnu6-67, LOC120093284, LOC120103188, LOC120094978, Rnu6-210, Rnu5e5, LOC120099054, Rnu6-561, LOC120094982, LOC120093500, LOC120102585, LOC120103206, LOC120098448, LOC120097288,
LOC120102134, LOC120097652, Rnu6-95, LOC120101162, Rnu6-1303, Rnu6-1267, LOC120096870, LOC120099418, LOC120096855, LOC120093922, LOC120095817, LOC120094869, Rnu5f1l1, Rnu6-26, LOC120094402, Rnu6-1286, LOC120094984, LOC120096446, LOC120095808, LOC120103195, LOC120095363, Rnu6-698, LOC120101165, LOC120096086, LOC120097296,
Rnu6-613, LOC120101949, LOC120098747, Rnu6-886, Rnu6-107, LOC120103370, LOC120096447, LOC120096745, Rnu6-1195, LOC120098057, LOC120103373, LOC120100146, LOC120095820, LOC120096755, LOC120100124, LOC120101144, LOC120099555, LOC120094979, LOC120096457, LOC120102581, LOC120101207, LOC120094965, LOC120096464, LOC120103219, Rnu5b1,
LOC120102600, LOC120094421, LOC120097309, LOC120098669, LOC120096746, LOC120096872, LOC120099422, LOC120103207, LOC120103217, LOC120101167, LOC120094045, LOC120099424, LOC120095819, LOC120097660, LOC120093304, LOC120097657, LOC120097203, LOC120094562, LOC120099044, LOC120099390, LOC120097193, LOC120098446, LOC120095806, Rnu6-783, LOC120096102,
LOC120096741, Rnu5a1, LOC120095375, LOC120103227, LOC120102572, LOC120094872, LOC120098051, LOC120099428, LOC120098028, LOC120096369, LOC120098447, LOC120096762, LOC120100155, LOC120094976, LOC120101973, LOC120095376, LOC120094539, U6l12, LOC120098753, LOC120096440, Rnu6-22, LOC120101146, LOC120099042, LOC120094412, LOC120102587,
Rnu6-383, LOC120101170, LOC120101149, LOC120098042, LOC120093901, LOC120093903, LOC120098667, LOC120098752, LOC120101945, LOC120094415, LOC120096759, Rnu6-81, LOC120095710, LOC120096099, LOC120097297, LOC120095713, LOC120095369, LOC120101151, LOC120101160, LOC120097300, LOC120096443, LOC120093283, LOC120095361, Rnu6-278, LOC120093312,
LOC120100195, LOC120097646, LOC120099394, LOC120094972, LOC120095368, LOC120095715, LOC120101171, LOC120093314, LOC120094049, LOC120097303, LOC120094556, LOC120103201, LOC120094404, LOC120101168, LOC120098043, Rnu6-1168, LOC120102592, Rnu6-760, LOC120095366, LOC120100152, Rnu6-198, LOC120100171, LOC120103385, LOC120094401, LOC120093298,
LOC120101934, LOC120094985, LOC120098431, LOC120094859, LOC120098749, LOC120102583, LOC120094417, LOC120094042, LOC120098432, LOC120100165, LOC120098050, LOC120099430, LOC120099557, LOC120095714, LOC120093924, LOC120096749, LOC120101155, LOC120102593, LOC120099051, LOC120097659, LOC120095502, LOC120098037, LOC120093907, LOC120102564, LOC120093287,
LOC120100112, LOC120094051, U6l3, LOC120101955, LOC120099400, LOC120094864, LOC120099393, LOC120101961, LOC120102594, LOC120095799, LOC120098441, LOC120103192, Rnu6-1015, LOC120095499, LOC120102590, LOC120093296, Rnu6-985, LOC120096092, LOC120095711, LOC120101127, LOC120102563, Rnu6-181, LOC120094560, LOC120099407, LOC120101148,
LOC120103194, Rnu6-891, LOC120094975, U6l9, LOC120094420, Rnu6-993, LOC120097645, LOC120095811, LOC120103388, LOC120101182, LOC120098036, LOC120093285, LOC120099558, LOC120098436, LOC120093905, LOC120096757, Rnu6-65, U6l11, LOC120096101, LOC120099047, LOC120098430, Rnu6-641, LOC120098038, LOC120101966, LOC120101206,
Rnu6-899, LOC120096747, LOC120103211, Rnu6-1089, LOC120100182, LOC120097316, LOC120095353, Rnu6-259, LOC120095504, LOC120094053, LOC120102605, Rnu6-503, Rnu6-722, LOC120096093, LOC120094423, LOC120100140, LOC120094055, LOC120100134, LOC120095378, LOC120095367, LOC120098044, Rnu6-173, LOC120095359, LOC120093510, LOC120098429,
LOC120094558, LOC120099420, LOC120099397, LOC120096448, Rnu6-884, Rnu6-999, LOC120093294, LOC120094410, LOC120101948, LOC120094557, Rnu6-959, Rnu6-572, LOC120093279, Rnu6-434, LOC120094052, LOC120096739, LOC120100154, LOC120096871, LOC120093910, LOC120097664, LOC120101147, LOC120103229, LOC120100199, LOC120103189, LOC120094553,
LOC120096463, LOC120093308, Rnu4-2, LOC120095357, LOC120101154, Rnu6-982, LOC120094424, LOC120099046, Rnu6-1136, LOC120101962, U6l5, LOC120095717, LOC120100128, Rnu6-1158, LOC120103197, LOC120093913, LOC120103386, Rnu6-632, Rnu6-395, LOC120095818, LOC120100194, LOC120098433, LOC120095371, LOC120099423, LOC120094056,
LOC120095813, LOC120094983, LOC120100148, Rnu6-48, LOC120093927, LOC120096094, LOC120102571, Rnu6-946, LOC120095360, Rnu6-968, LOC120099560, LOC120100169, LOC120093928, Rnu6-233, LOC120094408, Rnu6-543, LOC120095358, U6l8, LOC120096465, LOC120096752, LOC120099409, LOC120095505, LOC120097305, LOC120098751, LOC120103232,
LOC120095373, LOC120098743, LOC120097204, LOC120093299, LOC120093923, Rnu6-317, LOC120096873, LOC120093897, LOC120093498, LOC120101159, LOC120094986, LOC120095503, LOC120101166, LOC120096874, LOC120093295, LOC120101208, Rnu6-131, LOC120101161, Rnu6-249, LOC120094544, LOC120099431, LOC120103203, Rnu6-630, LOC120094054, LOC120098048,
LOC120099559, LOC120094409, LOC120100145, LOC120095500, LOC120093280, Rnu6-524, Rnu6-571, LOC120097647, LOC120093281, LOC120101163, Rnu6-482, LOC120096450, LOC120102132, LOC120095814, LOC120095507, Rnu6-651, LOC120097640, LOC120097651, LOC120094554, LOC120097299, LOC120101950, LOC120094407, LOC120102774, LOC120098423, Rnu6-45,
LOC120095506, LOC120099406, LOC120097642, LOC120098435, Rnu6-1001, Rnu6-75, LOC120093906, LOC120103223, LOC120095709, LOC120097301, LOC120096740, LOC120095364, LOC120093909, LOC120099045, LOC120096084, LOC120100142, LOC120099402, LOC120099043, LOC120103222, LOC120097649, LOC120098047, LOC120097308, LOC120093290, LOC120099395, LOC120099618,
LOC120099392, LOC120102576, LOC120097306, LOC120093305, LOC120101125, LOC120102568, LOC120095716, LOC120096444, LOC120094974, LOC120102575, LOC120095362, LOC120098427, LOC120103371, Rnu6-318, LOC120096744, Rnu6-826, LOC120101209, Rnu6-212, LOC120093904, LOC120093306, LOC120103198, LOC120097653, Rnu6-738, LOC120100175, LOC120101941,
LOC120095365, LOC120096451, LOC120098745, LOC120102579, LOC120102589, LOC120096756, LOC120095810, LOC120098670, LOC120099403, LOC120093276, LOC120101953, LOC120098442, LOC120097658, LOC120103205, LOC120094405, LOC120093282, LOC120097201, LOC120097200, LOC120094870, LOC120098750, LOC120097318, LOC120102586, U6l10, LOC120093916, LOC120101145,
LOC120100172, LOC120097314, Rnu6-446, Rnu6-433, LOC120098039, LOC120101201, LOC120093277, LOC120098056, LOC120096750, LOC120096441, Rnu6-936, LOC120097298, Rnu6-260, Rnu6-672, LOC120103186, LOC120102131, LOC120098027, LOC120094050, LOC120099398, LOC120101204, LOC120098040, LOC120103187, Rnu6-136, LOC120100143, LOC120102584,
LOC120099412, LOC120100150, LOC120101157, LOC120093921, U6l6, LOC120096455, LOC120093293, LOC120102565, LOC120099041, LOC120101205, LOC120098434, LOC120100123, Rnu6-588, Rnu6-525, LOC120098049, LOC120096097, LOC120096445, LOC120099414, LOC120102573, LOC120096449, LOC120103369, LOC120093288, LOC120100153, LOC120103221, Rnu6-1205,
LOC120096456, LOC120101158, LOC120093311, LOC120099419, LOC120100158, LOC120094977, LOC120099415, LOC120097662, LOC120097648, LOC120093899, LOC120102133, LOC120096095, LOC120096368, LOC120093307, LOC120093911, LOC120100126, LOC120097310, LOC120098428, LOC120093902, LOC120094980, LOC120101183, U6l1, LOC120099429, LOC120094867, LOC120103199,
LOC120103209, LOC120097307, LOC120094863, LOC120095807, LOC120094860, LOC120097650, Rnu6-799, LOC120099413, LOC120093918, LOC120099399, Rnu6-767, LOC120102595, LOC120099619, LOC120094973, LOC120103193, LOC120093292, LOC120097295, LOC120099426, LOC120103214, LOC120093502
